positive regulation of epidermal cell differentiation
Sus scrofa, Gene Ontology annotations

Any process that activates or increases the frequency, rate or extent of epidermal cell differentiation.

Identifier: GO:0045606
Synonyms: up regulation of epidermal cell differentiation; up-regulation of epidermal cell differentiation; upregulation of epidermal cell differentiation
Parent terms: is a positive regulation of epithelial cell differentiation; is a regulation of epidermal cell differentiation; is a positive regulation of epidermis development
Regulates: positively regulates epidermal cell differentiation
Child terms with annotated genes: positive regulation of keratinocyte differentiation (16)
Aspect: biological process
Evidence codes: IEA electronic annotation; ISS sequence or structural similarity

Genes annotated directly (1):
- DSG1 (desmoglein 1): involved in, IEA; ISS

Genes annotated directly: involved in, IEA (4):
- KDF1 (keratinocyte differentiation factor 1)
- SFRP4 (secreted frizzled related protein 4)
- SULT2B1 (sulfotransferase family 2B member 1)
- ZDHHC18 (zinc finger DHHC-type palmitoyltransferase 18)

Further genes annotated to more specific terms (14):
NCOA3, MACROH2A2, ETV4, ALOX15B, NUMA1, TRIM16, FOXC1, PKP1, ZBED2, PRKCH, MED1, VDR, DSP, METTL1
